GO term: maternal-to-zygotic transition of gene expression
Species: Mus musculus
Database: Gene Ontology annotations
Description: Any process that modulates the frequency, rate or extent of gene expression by which developmental control passes from the maternal genome to the zygotic genome.
Identifier: GO:0160021
Parent terms: is a regulation of gene expression
Child terms with annotated genes: zygotic genome activation (1); maternal mRNA clearance (1)
Aspect: biological process
Evidence codes: IMP mutant phenotype

Genes annotated directly (7):
- Btg4 (BTG anti-proliferation factor 4): acts upstream of or within, IMP PMID:32558204
- Obox1 (oocyte specific homeobox 1): involved in, IMP PMID:37459895
- Obox3 (oocyte specific homeobox 3): involved in, IMP PMID:37459895
- Obox4 (oocyte specific homeobox 4): involved in, IMP PMID:37459895
- Obox5 (oocyte specific homeobox 5): involved in, IMP PMID:37459895
- Obox7 (oocyte specific homeobox 7): involved in, IMP PMID:37459895
- Pabpn1l (poly(A)binding protein nuclear 1-like): acts upstream of or within, IMP PMID:32558204

Further genes annotated to more specific terms (2):
- Lsm14b (LSM family member 14B)
- Nr5a2 (nuclear receptor subfamily 5, group A, member 2)
